Organism: Danio rerio
Source: Gene Ontology annotations
Aspect: molecular function
Evidence codes: IBA biological aspect of ancestor; IEA electronic annotation

Genes annotated directly (2):
- cdk5r1b (cyclin dependent kinase 5, regulatory subunit 1b (p35)): enables, IEA; IBA
- si:dkeyp-92c9.2 (si:dkeyp-92c9.2): enables, IEA; IBA

Genes annotated directly: enables, IBA (5):
- ccnk (cyclin K)
- ccnt1 (cyclin T1)
- ccnt2a (cyclin T2a)
- ccnyl1 (cyclin Y like 1)
- cks2 (CDC28 protein kinase regulatory subunit 2)

GO term: cyclin-dependent protein serine/threonine kinase activator activity
Binds to and increases the activity of a cyclin-dependent protein serine/threonine kinase.
Identifier: GO:0061575
Parent terms: is a cyclin-dependent protein serine/threonine kinase regulator activity; is a protein serine/threonine kinase activator activity
